Organism: Gallus gallus
Source: Gene Ontology annotations
Aspect: biological process
Evidence codes: IEA electronic annotation; ISA sequence alignment

Genes annotated directly (1):
- ATVR1 (serine/threonine-protein kinase receptor): involved in, IEA; ISA PMID:10885742

GO term: endocardial cushion cell fate commitment
The commitment of a cell to an endocardial cushion cell fate and its capacity to differentiate into an endocardial cushion cell.
Identifier: GO:0061445
Parent terms: is a endocardial cell fate commitment; part of endocardial cushion cell differentiation
